# ZNF329 (zinc finger protein 329)

Organism: Homo sapiens
Source: GTRD 20.06
Method: at least one ChIP-seq meta-cluster of the factor in the promoter, -1000 to +100 bp from the transcription start site

Bound genes (651):
AAR2 AARS2 ABCA15P ABCD2 AC002310.2 AC004542.1 AC004542.2 AC006213.2 AC007923.4 AC008572.1 AC011445.2 AC018761.2 AC068389.2 AC079790.1 AC090286.1 AC090844.2 AC092802.3 AC099518.6 AC117500.3 AC118553.1 AC121761.2 AC122688.2 AC124861.1 ACOX1 ADAMTSL4
ADAP2 ADAT2 ADGRB3 ADGRE2 ADGRL1 ADPGK AGGF1 AKAP10 AL031432.3 AL035541.1 AL049748.1 AL138966.2 AL161937.1 AL353708.3 AL358933.1 AL360012.1 AL611929.1 ALDH3A1 ALG9 ALKBH3 ANKRD34A ANKRD40 ANKRD46 ANO8 AOC2
AP001267.2 AP3S1 AP3S2 ARHGEF19-AS1 ARHGEF28 ARID1A ARID4B ARLN ASAP1 ASH2L ATAD2 ATG12 ATP11AUN ATP5F1B ATP5MC1 ATP8B2 AURKAIP1 AVPR1B AVPR1B-DT AZIN1 B4GALNT1 B4GALT6 BANF1 BCKDK BCL7C
BCL9 BDKRB2 BLOC1S6 BMP7 BMS1 BMS1P4 BMS1P4-AGAP5 BORCS7 BORCS8 BPIFA2 C12orf76 C16orf95-DT C17orf75 C19orf47 C3orf38 CAMK2G CANX CASP7 CCAR2 CCDC57 CCDC88A CCNH CD6 CDC16 CDC42SE1
CDC50A CDK1 CDK11A CDK12 CDK5RAP1 CEBPG CENPW CFAP20DC-AS1 CFAP298 CFAP298-TCP10L CFAP52 CFD CGGBP1 CLIP1 CMTR1 CNIH3 CNIH3-AS2 CNTNAP2 COG2 COLGALT1 COMMD10 COPS7B COQ8A COX11 COX16
CROCCP2 CUL4A CWC27 CXorf58 CYP3A5 CYP4F11 CYP4F3 CYREN DAGLB DCP1A DDX55 DGUOK DISC1 DMAP1 DNAH2 DNAJC2 DNAJC25 DNAJC25-GNG10 DPP9 DSN1 DST DSTYK DTWD1 DUSP6 EFCAB7
EIF1AD EIF2AK4 EIF2D ELOA-AS1 ENPP3 ENSG00000004866 ENSG00000064489 ENSG00000111850 ENSG00000116957 ENSG00000130703 ENSG00000158169 ENSG00000171570 ENSG00000176222 ENSG00000178882 ENSG00000180071 ENSG00000181222 ENSG00000186301 ENSG00000188002 ENSG00000196605 ENSG00000204860 ENSG00000215154 ENSG00000223478 ENSG00000224032 ENSG00000226435 ENSG00000227538
ENSG00000227775 ENSG00000228624 ENSG00000230021 ENSG00000233396 ENSG00000237301 ENSG00000237864 ENSG00000246250 ENSG00000251131 ENSG00000253320 ENSG00000253603 ENSG00000254363 ENSG00000254699 ENSG00000254860 ENSG00000254929 ENSG00000258325 ENSG00000258691 ENSG00000258704 ENSG00000258957 ENSG00000259496 ENSG00000259522 ENSG00000259943 ENSG00000260170 ENSG00000260282 ENSG00000260430 ENSG00000261067
ENSG00000263963 ENSG00000265342 ENSG00000267001 ENSG00000267174 ENSG00000267191 ENSG00000267475 ENSG00000269749 ENSG00000270316 ENSG00000271040 ENSG00000271918 ENSG00000274430 ENSG00000275406 ENSG00000276784 ENSG00000277496 ENSG00000278934 ENSG00000279422 ENSG00000279901 ENSG00000280194 ERCC8 EXD2 EXD3 FAAH FAM162A FAM227B FAM228B
FAM234B FAT3 FCGRT FOXJ3 FOXO1B FRA10AC1 FUT4 FZD3 GABPB2 GALNT13 GARRE1 GATC GBA1 GCN1 GDAP1 GFM2 GGPS1 GHET1 GIN1 GLIPR1L1 GLOD4 GLUD1P3 GOSR1 GPBP1L1 GRB2
GRSF1 GSTCD GTF3C3 GTPBP3 GULP1 HDAC2 HDGF HECTD1 HES1 HIPK3 HMGB1 HMGB3P22 HPN-AS1 HRK HROB HSD17B11 HSP90AB1 HYOU1 IFI6 IFT46 IFT56 IFTAP IGHMBP2 IL21R INTS12
INTS14 INTS5 IPO4 ISLR2 IST1 ISYNA1 ITFG2 ITFG2-AS1 ITGB3BP ITIH4 JMJD1C JPX JRK KANK2 KBTBD4 KCNMA1 KCTD10 KCTD5 KHDC1 KIF1B KIF2A KLHL12 KMT2A LAMA3 LCA5
LDAF1 LDLR LHFPL7 LINC00240 LINC00494 LINC00687 LINC01275 LINC01547 LINC01775 LINC01778 LINC02846 LINC02985 LNPEP LOC100130612 LOC101927164 LOC105372480 LOC107986494 LOC127814295 LRP12 LRRC37A5P LRRC49 LRRC51 LSG1 MAFB MALT1
MALT1-AS1 MAN2C1 MANEAL MAP3K6 MAPK14 MAPK8IP3 MARK4 MAX MCF2L MCM3AP MDN1 MED23 MIA3 MICALL2 MIR1302-3 MIR4519 MIR6763 MIR762HG MIX23 MKNK2 MKRN2 MRM3 MRPL21 MRPL44 MRPS31
MRPS31P5 MSL1 MT-ND1 MT-ND6 MT-TE MT-TL1 MT-TT MTCO3P12 MTF2 MTIF2 MTMR9 MTND5P11 MTR MTX3 MYO15A MYO1B MYO1B-AS1 NACC2 NBPF1 NCOR1 NDUFAF1 NDUFAF2 NDUFS3 NDUFS7 NEK3
NFX1 NGFR NKAPP1 NME1 NME1-NME2 NOXA1 NPTX1 NR2F1-AS1 NSA2 NSL1 NT5DC3 NUF2 NUMA1 NUP205 NVL OCRL ORMDL3 OSBP2 OTUD7B P3H2 P3H2-AS1 PACSIN3 PAFAH2 PAQR4 PBK
PCID2 PCLAF PDCD10 PDE6D PEX13 PEX3 PFKL PFKP PHIP PIGL PIGN PIK3R1 PIWIL4 PKIB PKM PKMYT1 PKN1 PLD3 PLEKHM3 PLIN3 PLXNB3 POFUT3 POLDIP3 POLR3C POLR3GL
POLR3K PPFIA3 PPIP5K2 PPP4R3A PRKCI PRPF40B PRRT3-AS1 PSCA PSD PSMC2 PUS10 PWWP3A QRICH1 RAB30 RAB30-DT RAB4B RAB9A RAD52 RAI1 RBBP5 RC3H2 RCAN1 RDH14 RELA RELCH
REX1BD REXO4 RFXANK RGL2 RGS16 RGS5 RMP24 RN7SL346P RNA5SP200 RNF115 RNF121 RNF220 RNF6 RNU11 RNU6-883P RNU7-80P RNVU1-15 RNVU1-27 RNY1 RPL26P8 RPL27 RPL37 RPL6 RPS12 RPS18
RPS19 RPS20 RPS4X RPS7 RSAD1 RSPH4A RSRC1 RSRP1 RUFY2 RWDD1 S100A2 SAMD4B SAR1B SARS2 SAT2 SEC22B SERP1 SERPINI1 SF3A3 SF3B6 SH3PXD2A-AS1 SHBG SLC24A1 SLC25A13 SLC25A23
SLC25A42 SLC35A3 SLC37A3 SLC38A4 SLC39A3 SLC41A1 SLC41A2 SLC44A1 SLC7A5P1 SLX9 SMG5 SMG8 SMOX SNCA SNHG11 SNHG5 SNORA13 SNORD54 SNRNP25 SNRPB SNUPN SOCS2 SPAG4 SPNS1 SPRYD7
SREBF1 SREK1IP1 SRFBP1 SRP54 SSBP1 SSBP4 ST6GALNAC2 STAT3 STIL STKLD1 STN1 STOML1 STUM STX16 STX16-NPEPL1 STX8 STXBP4 SUPT3H SURF4 SYNPO2 TACO1 TAF1C TARS2 TARS3 TATDN3
TBC1D19 TBC1D9B TDRKH TDRKH-AS1 TEFM TEN1 TEN1-CDK3 TEX53 THAP10 THBS4 TM6SF2 TMA16 TMBIM4 TMC5 TMC7 TMEM101 TMEM120B TMEM127 TMEM161A TMEM242 TMEM30A-DT TMEM69 TMEM79 TMEM9B TNIP1
TNIP2 TOMM6 TOR1AIP1 TPSAB1 TPSB2 TPSD1 TRADD TRDMT1 TRIAP1 TRIB1 TRIM2 TRIP4 TRPM7 TSEN15 TSLIG3B TTI2 TUBGCP3 U47924.2 UBAC2-AS1 UBE2J1 UNC80 UQCC6 USP30 USPL1 VPS13B
VPS13B-DT VPS36 VPS51 VPS52 VPS9D1 VTA1 VTRNA1-3 VWA8 VWA8-AS1 WDR11 WDR11-DT WDR26 WDR36 WEE2-AS1 WTIP XNDC1N XTBD1 YAP1 YAP1-DT YBEY ZBTB38 ZBTB4 ZBTB40 ZC3HC1 ZDHHC12
ZFP14 ZFYVE9 ZKSCAN4 ZMPSTE24 ZMYND8 ZNF133 ZNF136 ZNF165 ZNF225 ZNF225-AS1 ZNF227 ZNF260 ZNF276 ZNF391 ZNF461 ZNF518A ZNF540 ZNF566-AS1 ZNF579 ZNF688 ZNF724 ZNF780A ZNF786 ZNF790 ZNF821
ZSCAN16-AS1
